GO term: negative regulation of interleukin-1-mediated signaling pathway
Species: Homo sapiens
Database: Gene Ontology annotations
Description: Any process that stops, prevents or reduces the frequency, rate or extent of interleukin-1-mediated signaling pathway.
Identifier: GO:2000660
Synonyms: negative regulation of IL-1-mediated signaling pathway; negative regulation of interleukin-1-mediated signalling pathway
Parent terms: is a negative regulation of cytokine-mediated signaling pathway; is a regulation of interleukin-1-mediated signaling pathway
Regulates: negatively regulates interleukin-1-mediated signaling pathway
Aspect: biological process
Evidence codes: IBA biological aspect of ancestor; IDA direct assay; IEA electronic annotation; IGI genetic interaction; ISS sequence or structural similarity; NAS non-traceable author statement

Genes annotated directly (14):
- IL1A (interleukin 1 alpha): involved in, NAS PMID:23847621
- IL1B (interleukin 1 beta): involved in, NAS PMID:23847621
- IL1R1 (interleukin 1 receptor type 1): involved in, NAS PMID:23847621
- IL1R2 (interleukin 1 receptor type 2): involved in, NAS PMID:23847621
- IL1RAP (interleukin 1 receptor accessory protein): involved in, NAS PMID:23847621
- IL1RN (interleukin 1 receptor antagonist): involved in, IDA PMID:2137200; IDA PMID:2139180; NAS PMID:23847621; IBA
- IL6 (interleukin 6): involved in, ISS (part of negative regulation of bone resorption)
- MIR21 (microRNA 21): acts upstream of or within, IGI with IL1B (occurs in aortic endothelial cell; has input IL1B) PMID:25327529
- MIR27A (microRNA 27a): involved in, IGI with IL1B (occurs in aortic endothelial cell; has input IL1B) PMID:25327529
- OTUD4 (OTU deubiquitinase 4): involved in, IDA PMID:29395066; IBA; IEA
- PYDC1 (pyrin domain containing 1): involved in, IDA PMID:12656673
- SIGIRR (single Ig and TIR domain containing): involved in, IEA
- TAX1BP1 (Tax1 binding protein 1): involved in, IDA (part of negative regulation of canonical NF-kappaB signal transduction) PMID:18239685; IEA
- ZNF675 (zinc finger protein 675): involved in, IDA PMID:11751921

Complexes and other annotated entities (3):
- Interleukin-1 alpha decoy receptor-ligand type 2 complex: involved in, NAS PMID:23847621
- Interleukin-1 beta ligand-decoy receptor type 2 complex: involved in, NAS PMID:23847621
- Interleukin-1 antagonist complex: involved in, NAS PMID:23847621
